# protein poly-ADP-ribosylation (GO:0070212)

Organism: Drosophila melanogaster
Source: FlyEnrichr library GO Biological Process GeneRIF Predicted zscore
Set type: genes predicted for the term from their co-expression with genes already linked to it

Genes (26):
rept, Gen, Prp19, CoRest, pea, thoc5, asl, polo, BubR1, egg, U2af50, HDAC1, aurB, His2Av, Ran, asun, YL-1, Bub3, Uba2, Caf1-55, Pbp49, ball, FLASH, Su(var)205, hpo,
Mcm10
